Transcription factor: Kdm6a (lysine (K)-specific demethylase 6A) (part 2 of 4)
Species: Mus musculus
Database: TFLink, small- and large-scale evidence

Targets, continued:
Timm23, Ilkap, Nr1d2, Tspan7, Kras, Cdca5, Tnks, Phf13, Rapgef1, Slc50a1, Prdm11, Ca13, Il10ra, 1600014C23Rik, Rcc2, Sash1, Fut8, Ppp1r37, Cacnb2, Tchp, Cramp1, Tesk2, Ttc12, Efna3, Ly6g5c,
Zfhx3, Mkrn2, Slc35d1, Ptpre, Naip2, Gnat1, Akr1c12, Dhcr7, Ercc1, Cecr2, Bin1, Snx14, Sult1b1, Chst11, Atxn7l3b, Ssh1, Rab32, Cracr2a, Lactb2, Nipsnap2, Casp4, Plpp2, Esyt2, Ptges3l, Slc25a13,
Ptgr3, Gorab, Cct3, Sap25, Snx3, Ctsc, Med21, Pzp2, Mak, Ssb, Cimap1b, Crk, Cyfip1, Dstn, Cand1, Slc9a2, Brca2, Slc25a3, Skap2, Morc2b, Eef1akmt4, Pqbp1, Mbp, Synj2, Ublcp1,
Ncbp1, Dock9, Vcpip1, Fbxl3, Rhob, Nudt8, Pi4k2b, Atp5pf, Cpq, Nckap1, Arcn1, Emp1, Pkp1, Slc47a1, Csde1, Hc, Atpaf1, Or10ad1b, A130057D12Rik, Aqp3, Uprt, Ccl27a, Heyl, Fam169b, Large1,
Sumf2, Vmn1r195, Sinhcaf, Mtln, Cdc37, Edn1, Pdcd6, Pot1a, Gbp6, Gpsm1, Ano10, Atp6v1d, Pip4k2b, Ndufa13, Cd1d1, Agk, Slc25a25, Higd1a, Tmem229b, Snx9, Zc3h18, Cfap410, Ankzf1, Mettl15, Frk,
Sar1a, Socs2, Spsb2, Rpl28, Smox, Ash1l, Tomm70a, Lamtor1, Hspa14, Fam20c, Inka2, Rfxank, Dcaf10, Inha, Shcbp1l, Gbgt1, Chmp5, Mrps24, Pdcd4, Lrat, Arsb, Ccdc107, Rce1, Zdhhc13, Dkk4,
Vav2, Acaca, H2bc12, Btg2, Tcf7l2, Ten1, Dusp23, C2, BC016579, Ncmap, Uck2, Farp1, Cdkn1b, Vps16, Ctdsp1, Slc52a3, Slc2a8, Zc3h12c, Kcnh3, Gga1, Klhdc9, Pfkm, Rprd2, Pagr1b, Ncbp2,
Fam135a, Hnf1b, Mblac2, Enpp6, Plekhm2, Slc20a1, Traf3ip3, Ptpn3, Prpf40b, Puf60, Tsku, Serp2, Atxn1, Gps2, Cyfip2, Rabl2, Ptger4, H1f4, Sel1l3, Tspan12, Pus1, Plekhg2, Pef1, Lsm14a, Pik3ca,
Eif2s2, Taf11, Rgs20, Ak6, Gpr107, Siglec15, Gm10699, Mfsd8, Ndrg1, Itgb8, Ints5, Spag17, Tpt1, Otp, A4gnt, Clock, Scnm1, Dnali1, Hilpda, Ankk1, Ncaph, Ets1, Rnf183, Zscan12, Isca2,
Szrd1, Jag2, Zrsr2-ps1, Col6a1, Gatd1, Cfap119, Acad12, Mrpl52, Gtf3c1, Ift70a1, Crispld2, Nolc1, Styk1, Kif18b, Wdr4, Tpd52l2, Ctnnal1, Mrpl48, Rab5b, Tmem98, Snx22, Bfar, Mtfr1, Med12l, Nectin4,
Usp11, Sppl2b, Kctd17, Mmd, Hic2, Agtrap, Mbip, Ess2, Banf1, Rc3h1, Camk2n1, Rpap2, Eapp, Tlcd4, Gda, Xab2, Tpra1, Ubash3b, Rapgef3, Gap43, Foxo3, Ret, Chdh, Mrps5, Fam227b,
Poldip3, Snrpa1, Cyp26b1, Otulin, Smad9, Rpl23a, Popdc2, Denr, Relt, Tmem64, D8Ertd738e, Tmem203, Tmem239, Llph, Ei24, Pik3r1, Ppp3cb, Slco2a1, Nuak1, Slc34a1, Snx1, Kcnip1, Psmd10, Egr2, Cep120,
Ppfia1, Mapk1ip1l, Snhg16, Ccrl2, Zfp707, Aldh7a1, Actr6, Stard4, Pdpk1, Dcdc2c, Ebpl, Kctd13, Phactr4, Sdhb, Rhbdd1, Rgs3, Slc18a3, Smarcc1, Gm14137, Lrrc56, Zfr2, Tnfrsf10b, Ppm1b, Gnl3l, Rbm5,
Ercc2, Ndufb5, Fbxo31, Cyth2, Cops7b, Sema3d, Optc, Vash2, Dhx8, Dnaaf5, Otx1, Ces2g, Med9, Gstm6, Zcchc10, Ctc1, Kif23, Pan3, Sec61b, Gcsh, Eya4, Adgrv1, Gk5, Golt1b, Fimp1,
Wdr75, Baz2a, Paip2b, Psmb6, Man1a2, Fxyd3, Dcbld1, Anapc10, Ndufa12, Ndufc1, Slc9b1, Eef1g, Satb2, Ankrd44, Ccnf, Ric8b, Pter, Zfp280d, Zmym1, Nkx2-1, Fbxw7, 2310033P09Rik, Col8a2, Taf6l, Tbc1d12,
Sertad4, Fkbp2, Pcnt, Scnn1g, Sbf2, Comt, Med22, Ndrg3, Slc25a2, Ascc2, Elapor1, Aven, Sertad3, Zfp866, Timp1, Rufy3, Hk2, Chst15, Map3k2, Rdx, Slc35e2, Pard6b, Purg, Nt5m, Tmem68,
Fam234b, Rrm2, Arsg, Qtgal, E2f3, Polr3e, Ampd2, Myo5b, Appl1, Tdrd3, Slc26a6, Sh3gl2, Creb3l1, Osgin1, Trim45, Btbd9, Nfatc2ip, Mtss2, Ilf3, A630001G21Rik, Sec61a1, Sebox, Dnmt1, Rab8b, Irgm1,
Fuca1, Tpm1, Cct5, Cirbp, Cdca2, Celsr2, Metap1, Ptprd, Slc39a11, Fcho1, Ctns, Dnttip2, Ppp2r5e, Sat2, Gpx4, Bop1, Snrpd1, Lmbrd1, Tmem222, Rbm25, Gpr146, H2ac21, Katnip, Rab19, Zc3h11a,
Mospd1, Lmln, Golph3l, Gpatch8, Snrnp40, Nckipsd, Sct, Birc6, Lyve1, Gm20518, Abcc6, Stat5a, Nelfe, Slc25a28, Cdh1, Zwint, Mrps27, Cacng2, Pkd2, Prkag1, Epn2, Adgrl2, 1810065E05Rik, Rpn1, Zbtb22,
Dlst, Ppil4, Mettl8, Nfatc3, C3ar1, Mpped1, Kl, Qrsl1, Ctps2, Mtmr1, Gas2l3, D17H6S53E, Epha4, Mks1, Rnf166, Ift43, Cntn2, Serpinb1a, Tsks, Nopchap1, Loxhd1, Plcl2, Adm2, Ppp2r2b, Trappc2b,
Amt, Tmem132c, Pmm1, Trmt11, Pls1, Mtmr14, Sox17, Reep4, Kcne3, Baat, Tmem179b, Krt39, Lamtor4, Proc, Trappc8, Slc19a2, Rdh12, Zdhhc14, Jarid2, Cpne1, Pclo, Aars1, 2610008E11Rik, Asf1b, Vhl,
Rexo2, Pdk1, Zfp764, Slc23a1, Setbp1, Eif2d, Rab2b, Map2k4, Arhgdig, Mrtfb, Pcm1, Nlrp6, Psmb7, Ankrd9, H2-T5, Amer1, Stimate, Sspo, Ccdc92b, Serf2, Kirrel3, Hs3st1, Fam219b, Rnf186, Gfm1,
Tbc1d17, Rps28, Ttc6, Eno1, Sgip1, Hars1, Zmat3, Padi2, Psmc4, Lancl3, Stk24, Tox3, Rrp1b, Cyba, Rhod, Flad1, Psmg3, Ankrd1, Lims1, Spink4, Steap4, Ccdc134, Chmp1a, Alyref2, Rpf2,
Trim72, A4galt, Shisal1, Prrx1, Gadd45g, Plxnb1, Max, Pnp, Tcf4, Zfp687, Rnf8, Xpnpep2, Gstt3, Lgals8, Or6c213, Ehhadh, Krt14, Susd1, Ano7, Eif4ebp1, Agrn, Derl1, Rars2, Mkln1, Mpig6b,
Crim1, Nat9, Thyn1, Pgls, Ip6k1, Nans, Kdm4c, Rnaseh1, Kdm6a, Ldb1, Mtnd6, Brms1, Prkcd, Nsmce1, Cenps, Defb21, Sctr, Ska2, Krt9, Npy, Klc3, Ripk1, Fth1, Bco2, Gpatch2l,
Egr1, Terf2ip, Aqp7, Galnt6, Dguok, Atf3, Pik3c2g, Ptma, Homer3, Gpam, Morc4, Rngtt, Pipox, Rap2c, Fyb2, Kcnj11, Acbd7, Zkscan6, Stk3, Gphn, Gcc2, Fastkd2, Marchf5, Dnajc5, Usp14,
Pomt1, Ddx3x, Nudt16, Mep1a, Dynll2, Mid1ip1, H60b, Tlr1, Cfap65, Pacc1, Traj57, Spic, Spire2, Snrpc, Mdfic, Zfp950, Phf19, Aifm3, Map7d1, Acot6, Glb1l, Rangrf, Sugct, Trpv3, Kcnh8,
Apc2, Cdipt, Atg4c, Mboat2, Ercc8, Zfp362, Utp20, Cryz, Nudc, Grin2d, Rcn3, Tyms, Rab39b, Hdc, Notum, Zmynd12, Ahnak, Snx11, Ccn4, Crkl, Carnmt1, Rbm12b2, Prmt8, Zfp988, Tuft1,
St8sia2, Dppa3, Rep15, Spag8, Kpnb1, Plekha7, Iars1, Klf4, Zdhhc7, Ndrg2, Moap1, H2-Ab1, Zfp872, Tsga10ip, Emc8, Cfap74, Ripk4, Cend1, Pwwp3b, Gm9776, Dagla, Ctdspl, Stx19, Micall2, Nek1,
Sgcd, Yju2, Ttr, Atl3, Phf7, Tctn3, Tarbp1, Erap1, G2e3, Tspan15, Ca7, Immp2l, Gtf2a2, Slc7a4, Slc6a5, Tacc1, Ptgs2, Kcnj13, Csf2rb, Tcaim, Galnt12, Eif4enif1, Ttc21b, Sowahc, Nudt19,
Prkab1, Ramac, Zc3h8, Lsm5, Sis, Amn1, Kiss1r, Wrap73, Mob4, Zfas1, Exoc3l4, Pml, Ctbs, Pgd, Eif1, Il15ra, Bcl9, Cdc50a, Mtnd4, Mief1, Cgnl1, Tes, Mrpl2, Mecr, Ccdc63,
Znrf3, Gfpt1, Klhdc8a, Dlc1, Ect2, Wdr54, Pla2g12b, Tmem217, Rfwd3, Trmu, Oip5, Adck5, Timm8a2, Ralgps1, Lzts3, Mtfmt, Fer1l5, Snai1, Msh4, Cfap77, Nexn, Lrrc75b, Sec16b, Ehf, Gpr25,
Abcc12, Ssc4d, Baiap2l2, Zfp516, Ces1g, Kitl, Acer3, Timeless, Tmtc2, Vps4b, Chmp6, Erc1, Prim1, Rb1, Ptrh2, Srgap2, Irgm2, Trnp1, Efhc1, Phb2, Foxa1, E2f8, Pbld1, Tmem106a, Xpo4,
Mageb16, Arhgef10, Edf1, Scarb1, Them4, Prlr, Cyb5rl, Trappc14, Dgki, Nr1h3, Erc2, Pkp4, Ndufs8, Nutf2, Rbmx, Rpl36a, H2ac13, Fancm, Phf14, Cfap54, Khdc4, Ak1, Chkb, Matk, Cdc50b,
Pafah1b1, Hspbap1, Drc1, Jdp2, Tlr6, Popdc1, Mkks, Kifc3, Ms4a5, Polr2i, Ufd1, Cbfa2t2, Chd2, Exosc9, Men1, Abca7, Ube2q2, Hgfac, Tmeff2, Arhgap19, Bend3, Tpm3, Msl3, Speg, Appbp2,
Baiap2, Wac, Grifin, Sulf2, Ogdhl, St8sia3, Fhl1, Rp9, Ccdc122, Gm38303, Maml1, Serf1, Ophn1, Nedd1, Apol8, Nostrin, Casp12, Stard7, Cd59b, Nagpa, Fndc11, Aida, Zfp738, Ubap2l, Emc1,
Oscar, Ptges2, Stra6l, Pik3r2, Kdm5a, Tmcc3, Hint2, Rbx1, Crtac1, Zfp551, Zrsr2, Atp7b, Rnf2, Brca1, Wdr7, Gatad1, Rps27a, Pms1, Nasp, Rhoa, Zfp90, Lyn, Irx5, Numb, Usp16,
Tmem168, Gm14326, Ccdc93, Rims2, Baz2b, Top6bl, Aste1, Usp35, B9d2, Capn1, Alkbh3, Nmbr, Tpgs1, Syde2, Pbrm1, Pcsk4, Stard9, Tnks2, Myoz2, Polr2j, Tlk2, Ubr3, Prelid2, Mab21l3, Gdi1,
Prickle3, Ttc23l, Zer1, Irf8, Slc41a2, Plpp1, Sorbs1, Cfap184, Fzd9, Phlpp1, 4930503L19Rik, Mrpl28, Nol4l, Ifit1, Tll2, Eif4g3, Cdkl1, Ido1, Zfand2a, Nucleolin, Rock2, Snap91, Rhoq, Dock5, Rab27a,
Mctp1, Tnpo2, Lnx2, Vwa3b, Cdcp1, Brf2, Iba57, Otop3, Slc29a3, Tuba4a, Gm10800, Zdhhc9, Bub3, Ppp1r15a, Xpr1, Ifrd2, Uckl1, Gtpbp3, Eepd1, Slmap, Scamp4, Cnot1, Zhx3, Ttc39a, Slc45a1,
Zfp1006, Sipa1, Rps6ka3, Fmo2, Enho, Wfdc13, Tuba1b, Pgm5, Tnip2, Ip6k2, Gpn3, Fam76b, Eed, Wnt7a, Rps17, Hnrnpdl, Ccna1, Tmem184a, Tmem238, P2rx4, Nadk2, Fabp1, Iqck, Il17rd, Plek,
Tinagl1, Por, Man2c1, Stxbp1, Ptpn11, Fst, Ppargc1b, Dkk3, Abcb9, Zfp664, Ppa2, Gm6899, Ap3m2, Afap1, Ubac2, Rsf1, Prpf39, C8g, Ech1, Enoph1, Snrpb, Hyal3, Ddb1, Ube2h, Qdpr,
Tdrkh, Nck2, Maff, Angel2, Ccdc172, Khsrp, F2rl1, Xpo1, H3c1, H2ac8, Amfr, Sart1, G430095P16Rik, Fdft1, Prkrip1, Col15a1, Smc6, Snapc2, Prokr1, Eaf1, Hmbox1, Fam72a, Cul3, Jade1, Adam10,
Tsr2, Traf4, Slc17a5, Necab2, Crnkl1, Mmgt2, Cd46, Gnpda2, Tubal3, Eaf2, Rpl4, Inpp5j, Fmnl3, Zfp385c, Mdfi, Usp9x, Tgfbr1, Sult1a1, Tfrc, P4ha2, Entpd2, Syp, Hpca, Pwwp3a, Zfp455,
Nbas, Anapc11, Enpp5, Morn4, Slc10a3, Tcp11l1, Hs2st1, Rilpl2, Il18, Rpl10a, Paxip1, Myl4, Kcmf1, Zfp128, Kpna2, Sin3a, Hdac6, Sult2b1, Ctdnep1, Serpine1, Wwp1, Cdk5rap2, Ampd3, Cd164l2, Trim27,
Gm10643, Sema4a, Tmem87b, Chek2, Pds5a, Litaf, Faap20, Zfp64, Nfkbib, Teddm2, Zfp429, Set, Usp40, Ptk7, Rpl26, Ccdc171, Usp25, Dcun1d5, Rbm20, Gng13, Rbp7, Nnat, Mmab, Tex14, Gpr160,
Atp6v1e1, Bambi, Kpna7, Pphln1, Cwc22, Dzip1l, Nup214, Smarcal1, Top2b, Tmc8, Mrpl32, Gm10717, Rap1b, Zhx2, Nicn1, Abt1, Calu, Poli, Cenpx, Zfp410, Rgs9, Ptprg, Aspscr1, Tom1l1, Rpsa,
Numbl, Kri1, Endov, Slc25a4, Slc5a3, Msh3, Ppih, Atg12, Tecpr1, Brd3, Spatc1, Fahd2a, Atoh8, Chtf18, Fbxo38, Sp2, Ormdl3, Ggcx, Prickle2, Braf, Nop58, Ube2l6, Vps37a, Ermardl1, Rbm14,
Dmpk, Adamts1, Tmem14c, Opn5, Ppfia4, Adamtsl4, Cd74, Alkbh2, Thada, Or52z15, Acadvl, Rps27, Il22ra1, Rarb, Tmt1a, Uaca, Etfa, Eogt, Rdh11, Mast4, Rpl37, Gm8113, Zc3h15, Kmt5b, Reep6,
Zfp383, Tgfb2, Lrrc17, Zfp605, Vwa5b1, Mtdh, Slc6a19, Csnk2b, Rpl22l1, Tvp23b, Gipc2, Ift56, Vegfa, Spc25, Tom1, Nup153, Zfp74, Abcd4, Dll4, Odc1, Gm9978, Cyp2u1, Gm29394, Zfp119a, Fcmr,
Kif24, Sacm1l, Nudt16l1, Tm4sf20, Acacb, Rufy1, Pawr, Tm4sf1, Asb7, Homer1, Lrriq4, B4gat1, Hs3st3a1, Pdcl, Meis1, B3gnt3, Ifit3, Slc22a21, Rmp64, Zfp3, Zeb1, Med12, Atp5f1d, Sycp2l, Rpl11,
Cox11, Antkmt, Trpm1, Tnrc6a, Xrn1, Lrrc49, Ankrd13c, Odad4, Bnip5, N4bp2l2, Irgq, Smim8, Zswim7, Rai1, Smarce1, Ugt1a6b, Mat2a, Nr3c2, Nfu1, C1qtnf3, Glra1, H2az1, Nab1, Kif14, S100a14,
Dcaf13, Hmgxb3, Slc60a1, 3110070M22Rik, Fam227a, Sh3tc1, Calm2, Ndufaf2, Commd10, Ppp4r4, Celf3, Haus3, Tigd2, 2310003L06Rik, Itfg1, Ucp2, Ccdc15, Gm5148, Abcg4, Ndfip2, Rabgap1l, Tsc22d1, Cdca7, Plcg1, Aurkaip1,
Spata1, Huwe1, Nectin3, Lrsam1, St3gal3, Trim34a, Ralgds, Farsb, Thg1l, Shisa2, Pdcd5, Ddx31, Cog6, Ctnnbl1, Tle3, Guf1, Smc1b, Tmprss2, Neil3, Mr1, Zbtb5, Gdf7, Kin, Camk2n2, Mcm3,
Exo5, Kdelr3, Myzap, Pmvk, Plod1, Mrpl50, Fuom, Ktn1, Msh2, Zfp93, Tubgcp2, Ccdc3, Nap1l4, Fam120b, Tmed10, Vps33b, Rnaseh2b, Dmkn, Praf2, Fap, Cfap36, Stk25, Mapk3, Papss1, Ctss,
Polrmt, Traf3, Vamp4, Agmat, Ywhag, Zfp213, Ppm1h, Epo, Npy4r, Cs, Drc2, Lysmd3, Actn4, Gpank1, Marchf8, Nfasc, Rab7b, Sf3a3, Cfap61, Tsnax, Evpl, Tex30, Bpifa1, Cinp, Slain2,
Mras, Phf8, Egfr, Pip4p2, Rgs6, Prkab2, Siral2, Arhgap17, Pick1, Gjb1, Rpl23, Zfp358, Pilrb1, Zfp820, Hspa13, Zc3hc1, Mitf, Sumo3, Arfgap1, Cpne8, R3hcc1, Fbxo24, Rnf39, Cideb, Kcnj2,
Cldn3, Pold4, Yme1l1, Itgb3bp, Ubox5, Prr5, Fhod3, H2ab2, Synm, Mtarc2, Ndufa9, Hdac10, Aire, Mcts1, Ctcfl, Cenpp, Cd276, Rpl5, Cxcl5, Zfp174, Triobp, Rasa3, Srsf1, Abat, Pikfyve,
Prm2, Gpc4, H2bc4, Ephb2, Slfn5, Zswim8, Tbk1, Ndufa5, Vkorc1, Psmb9, Ankra2, Fmnl1, Nedd4, Rnf103, B4galt1, Wls, Fbxo36, Itih5, Trpv4, Celsr3, Reep5, Coq8b, Zfp354c, Zfp532, Arfgef3,
Xpot, Dpep1, Zfp280b, Cmss1, Ppp2r5a, Phpt1, Gpx8, Gfi1b, Cggbp1, Zbtb7c, Trmo, Ttyh1, Adam32, Eif2s3x, Arl8b, Srf, Fsip2l, Abhd17a, Spaca7b, Asap1, Dcaf4, Txnl1, Ypel2, Dennd10, Rad54l2,
Gpatch1, Fam20b, Kdm8, Krtcap2, Tmem150b, 1700029H14Rik, Xpo7, Thumpd1, Hmgcs2, Rnf11, Adgrb1, Orc1, Lsr, Megf10, Tmem135, Siah2, Lyrm9, Pex5l, Tmem268, Tor2a, Cwf19l1, Kctd1, Ciapin1, Rwdd2b, Fktn,
Sh2d1a, Mrpl16, Cylc2, Cts7, C1galt1, Mb, Sec14l1, Psmb2, Mmp24, Gbp9, Tufm, Mapk8ip3, Snrnp70, Esd, Asb10, Dscc1, Kazn, Cxcl1, Cnga3, Smagp, Gnas, Tyro3, G6pdx, Trnau1ap, Brd2,
Wnk1, Zfp322a, Spc24, Chfr, Bcas1, Mllt1, Taldo1, Rpl3, Frs2, Dennd4b, Etfrf1, Trex1, Tbx19, Elmod3, Limd2, Klhl17, Dhrs4, Cnot8, Dapk3, Itga6, Ensa, Gars1, Ddx39b, Fundc1, Vnn3,
Anapc5, Phf21b, Crot, Abhd8, Rgmb, Icam1, Ciao1, Zfand1, Sars1, Matn2, Eif5b, Fut2, Zfp763, Lrrtm3, Pdlim2, Tmub1, Gca, Trp53bp1, Jmy, Grpr, Nadsyn1, Coa4, Prorp, Aip, Cttnbp2nl,
Ank3, Nrxn3, Nsdhl, Bhlhe41, Clcn5, Rnf5, Odf2l, Adamts10, Mtmr10, Atp5if1, Lrp12, Ankrd12, Ogt, Mrpl51, Rin2, Stard3, Twsg1, Arl6ip5, Emx2, Cyp2c29, Dusp26, Zg16, Egln3, Hmg20a, Plk5,
Hacl2, Ppie, Cdt1, Fam3b, Gm21985, Ulk1, Akr1b7, Gins2, Sbk1, Ntpcr, Acox3, Mrpl35, Gid4, Rmnd1, Ski, Gm10778, Zfp667, Elovl5, Rhobtb2, Synj2bp, Rtn3, Rab35, Ndufa3, Sntb2, Snx33,
Sec11c, Cenpf, Rtn4r, Ppdpf, Prrg1, P2ry2, Gng7, Thnsl1, H2ac22, Rpap1, Dohh, Pigo, Hrct1, Sfxn4, Zfp994, Plbd2, Clcnkb, Nim1k, Sox5, Ebag9, Rnf122, Rps3, Myocd, Nhej1, Trim44,
Atp5mc2, Spopl, Casp6, Bola2, Btbd3, Cmc1, Cln3, Npb, Ppp2r3d, Sh3bp5l, BC106179, Zfp251, Rft1, Tef, Rnf145, Syk, Zswim6, Pgp, P3h4, Hsph1, Pfn4, Ccdc9, Cetn4, Guca2b, Adhfe1,
Nphs1, Tmed4, Smyd2, Gulp1, Hsf2, Dynlrb1, Mad1l1, B3galnt2, Cltc, Zfp219, Cox17, Yipf3, Hace1, Hif1an, Cul9, Cep104, Sec11a, Usp33, Pes1, Kat2a, Rbck1, Cgas, Hmox1, Trpm4, Ap1m2,
Tigar, Itgb3, Nras, Cish, Lrrc27, Rap1gap, Aftph, Eci1, Sema3f, Rell2, Cmas, Pycr2, Zfp275, AU040320, Pax6, Zc3h7a, Fam3d, Atp10b, Cfap100, Tm9sf3, Me1, Mepce, Arpc4, L2hgdh, Selenos,
Ttc22, Bsn, Gmcl1, Rasal1, Mapk9, Dnaaf19, Rfx3, Rhbdl1, Vrk1, Prpf8, Vwa8, D430041D05Rik, Ccnl2, Gcn1, Sec22c, Npas2, Gclc, Casp9, Zfp319, Dlgap1, Frat1, Bloc1s3, Top1, Tac2, Chchd1,
Fbxl16, Atp2a1, Dynlt1, Or10am5, Lipa, Tmem214, Tra2b, Gm10715, Mff, Tec, Shisa7, Rab43, Msrb2, Zfp422, Ago1, Fkbp4, Ccdc28a, Efcab8, Mtf2, Ifnl3, Chic2, Ubxn4, Ndufaf6, Taok2, Or4c35,
Fhl4, Tnik, Dync1i1, Rp2, Cfl1, Map2k5, Hspe1, H2-T3, Cyp2c65, Nmt1, Srrd, Akap10, Klc2, Slc25a40, Rtbdn, Nav2, Cacna1c, Prr11, Noa1, Hoxa9, Leng8, Cdk1, Dhrs1, Trbj2-7, Clba1,
Gm3625, She, Dhx9, Gm4707, Cox7a1, Trappc4, Dipk2b, Trip4, Depp1, Rpp38, Zfp277, Dop1b, Scamp2, Syap1, Zfp790, Clta, Tmem208, Sgca, Abce1, Kcnh6, Coa5, Miox, Or6c76b, Zc3hav1, Ppm1l,
Elob, En1, Gm10549, Casp8ap2, Idua, Rps19, Rnf7, Rgs11, Mtf1, Sord, Mtif3, Uqcc6, Pank3, Armcx5, Atf4, Mrgprg, Rspry1, Tekt3, Cxxc4, Rpp21, Psmb3, Arpp21, Tle2, Ugt2b1, Pycard,
1700018B08Rik, Kcnk12, Gigyf2, Adamts12, Cadps, Gli3, Plscr3, Zfp719, Ccdc71, Ric3, Plcl1, Cd55b, Dvl3, Pacrg, Mtg2, Dcun1d3, Ovol2, Ehd4, Piwil4, Bmp7, Urad, Ltc4s, Marcksl1, Ltbp2, Il20rb,
Snrpe, Wnk2, Serpini1, Mib2, Taf9, Eif3e, Tmem71, Crip2, Atxn7, Dynlt3, Cox4i1, Setd3, Ccdc6, Faf1, Caap1, Sdf2, Dnaja2, Creb3l2, Cbr2, L3mbtl3, Fam32a, Smyd5, Rptor, Gdnf, Rnf215,
Dll1, Crem, Hapln4, Mims2, Srsf12, Coro7, Oas1b, Rnaseh2c, Cyb561d1, Dcun1d4, Gtpbp8, Slc11a1, Atm, Ubxn7, Fcho2, Zcchc3, 4930558K02Rik, Tmem62, Josd2, Cdc42ep5, B4galt7, Yars1, Lmbrd2, C4bp, Etv4,
Apex2, Srrm1, Zc3h4, Agtpbp1, Dock4, Ssu72, P4ha1, Caml, Arhgap22, Tmie, Loxl1, Hagh, Mllt3, Aimp2, Klc4, Tmc5, Ccnb1, Trim23, Bora, Wipi1, Sephs1, Ppp1r8, Zranb1, Yipf2, Gpr3,
Aldh3b2, Iqch, Ppp1r13b, Pomp, Cmtm7, Tbcd, H2ax, Glrx3, Tmem234, Clic1, Mfap3l, Tlcd2, Ccdc57, Tlr12, Abhd17c, Zfp13, Ptbp3, Lrpprc, Shoc2, Ddr1, Slc14a1, Bpnt2, Zfp759, Hint1, Habp4,
Rad23b, Wdr24, Adgrd1, Rbpjl, Btnl1, Nr2f2, Sack1h, Nupr1, Ugdh, Hsd11b2, Mtnr1a, Zfp229, Gprin3, Pde5a, Il11ra1, Ccdc127, Socs4, Rpn2, Sox30, Zfp747, Pfn2, Mnat1, Mfng, H2bc27, Or52z14,
Zranb2, Utp6, D130043K22Rik, Gdpgp1, Dnajc22, Kat6a, Bcl6b, Oxct1, Rwdd3, Epb41l2, D630045J12Rik, Psenen, Vps9d1, Ccdc181, Mpo, Mllt11, Mkx, Rab40c, Pja2, Lypla1, Sptssa, Dhrs13, Kcnh2, Tmem9b, Rchy1,
Ube2r2, Clhc1, Flot2, Cdc5l, Slc35a2, Ube2c, Zbtb20, Eci3, Dusp11, Helb, Lgals12, Myo19, Tspan8, Snrpb2, Dab2ip, Accsl, Ndufaf3, Tbcb, Fgd4, Dhx58, Klf5, Ccnt2, Pea15a, Spdye4b, Samd8,
Zfp180, Ccl20, Pfdn5, Insyn1, Ptk6, Layn, Mns1, Phgr1, Rnf146, Mvb12b, Ncapg, Gm20390, Tubgcp6, Eri1, Tle6, Exoc3, Spsb1, Skic3, Pgap6, Lyar, Asic1, Tmem184b, Pcf11, Trp53inp1, Slfn4,
Urm1, Mrln, Map2k6, Btbd19, Armcx6, Ttc27, Ccdc62, Dpysl2, Qtman, Tlr5, Cyp4b1, Kpna1, Calml4, Paxx, Dhrs3, Hook3, Lrrc40, Itm2c, Cfap52, Arhgef28, Mrps18b, Impa2, Samd4, Plekhm1, Ppp1r36dn,
Asb6, Elovl7, Ddi2, Stk32c, Lrrfip2, Cbx2, Stx4a, Kbtbd4, Epb41l5, Actr3b, Etfdh, Iqank1, Sms, Ugcg, Atf1, Pde4c, Rps24, Fbxl19, Zswim4, Trmt2b, Ccdc68, Ssr3, Elmo1, Mroh1, Ostf1,
Pmf1, Vamp1, Ccpg1, Slc35f5, Tomm34, Cbr4, P2ry6, Proz, Ramp2, Cdkn2c, Gstk1, Ints10, Myl12a, Retreg1, Rab3il1, Wars2, Zfp937, Dennd1a, Tspan31, Caskin2, 2200002D01Rik, Cbll1, Dhx16, Adam12, Tinag,
Hdac4, Chaf1a, Arid2, Ubl5, Capn8, Nipsnap1, Atosb, Btbd2, Tmem109, Mrpl57, Fzd4, Ndufaf7, Wasl, Crxos, Nfe2l2, Rpl29, Entpd5, Rtcb, Junb, Nagk, Cnih4, Lrrc41, Lsg1, Mad2l2, Bcat2,
St7, Xirp1, Pkp3, Zdhhc23, Prdx4, Gm9958, Yy1, Tbc1d32, Dph1, Pigb, Klhl15, Ranbp10, Tmem79, Tgm2, Phxr2, Cfap126, Eps8l3, Map1b, E2f1, Fam174c, Casp2, Arpc2, Them6, Zbtb47, Ppp4r1,
Ssbp3, Gtpbp2, Atxn7l1, Cpeb4, Dnajb1, Cox6a1, Atmin, Jam3, Tk2, Hey2, Vwa2, Bcor, Acox1, Tjp3, Rad51c, Tet1, Rbm15b, Add1, Ccna2, Mdm4, Mknk2, Fam151b, Chp2, Stc1, Cpeb1,
Fabp3, Abcc5, Fndc8, Sergef, Adcy7, Srsf2, Atr, Fbxo15, Fam234a, Mex3a, Trit1, Il6st, Fanca, Rcan1, Il7, Nme3, Zfp329, Zfp426, Rad52, Tcaf1, Gtf2ird1, Clybl, Hspa1a, Zcchc2, Glrx,
Mak16, Supt16, Brat1, Treh, Lcn3, Csnk2a1, Traf6, Foxk2, Stxbp5, Vim, Neu3, Srpra, Bud13, Tc2n, Osbpl10, Dbt, F13b, Armc6, Ncapd2, Spg7, Rasd2, Rfesd, Ear14, Bcl2l1, Nemp2,
Myef2, Bola1, Pyroxd1, Ubqln1, Gne, Atg10, Rpap3, Slc12a2, Ctsz, Rab3a, Afg3l2, Cyp2s1, Ncald, Seh1l, Lmod3, Acot11, Cfap57, Anapc16, Hmgn5, Pbx4, Tomm7, Creld2, Zpr1, Ikbkg, Abi3,
Rasl2-9, Mrpl22, Pelo, Fgfr1, Abtb1, Nudt13, Rars1, Lrrc19, Chrnd, Brix1, Dusp6, Fkbp10, Rgs12, Xkr6, Mrps21, B4galnt3, Mtfr1l, Dlgap4, Cldn34c1, Mpdu1, Slc35b4, Tent5a, Carinh, Troap, Wdfy1,
Cct2, Trp53, Syt3, Bmp6, Aldh16a1, Lrrc37, Uqcc5, Zfyve19, Nags, Zfp112, Atxn2, Gzmm, Smg6, Sdc2, Qars1, Dph3, S100a5, Lat2, Bbs1, Rps6, Arpc1b, Ubxn1, Dip2a, Slc6a17, Prc1,
Gm10642, Tspan33, Gbf1, Spesp1, Tas2r116, Kctd9, Kdm4a, Utp25, Qser1, Rnf26, Cdkn3, Cyp51, Bbox1, Tdpoz2, Glud1, Lin37, Tie1, Plppr3, Tma16, Ext2, Orc6, Crebzf, Cyb5d1, Kdm5c, Ppp1r3d,
Arhgap26, Stoml2, Mettl25, Smc3, Adra1b, Ccl26, Recql4, Or6z6, Suz12, Anln, Acsm3, Vps35, Mpnd, Bcl10, Kcng3, Ttc39d, Golga3, Rtl8b, Pnpt1, Rps14, Abitram, Mex3b, Adad2, Trpv2, Cux2,
Zmynd11, Igfbp3, Rbm27, Zfp568, Ighmbp2, Carns1, Cdkal1, Ccdc51, Olfm4, Ube2v2, Eloc, Bloc1s1, Septin11, 2310022A10Rik, Echs1, Mrpl45, Prpf38b, Prss48, Or2q1, Rem1, Ptprh, Ube2g2, Slc13a1, Pou2af1, Nptx2,
Atp1a1, Arhgef2, Slc36a4, Cwf19l2, Rab40b, Ccp110, Bmp2k, Rbm42, Arrb1, Tyw5, Naa12, Zdhhc4, Ggact, Smtnl1, Gm21886, Cit, 2210016L21Rik, Dkkl1, Wnt11, Liat1, Slc35b1, Naa16, Cetn2, Iffo2, Ube2g1,
Dcaf11, Sfi1, S100a13, Kmt2b, Prss16, Syne3, Opn3, Kdm3a, Gm19426, Mgat5b, S100a4, Prodh2, Plcd1, Mgat4e, Mtrex, Dctn5, Gm27029, Lman1, Serinc2, Catsperd, Dad1, Zfp511, Actr10, Sh3kbp1, Efemp2,
Elmod2, Plgrkt, Tram1, Gpr75, S1pr3, Rab4a, Slc30a1, Slc35a3, Nup37, Acot2, Vps37b, Psmd12, Leng1, Blcap, Acot5, Nacc1, Gm20696, Tmem185a, Supt3, Runx2, D030025P21Rik, Eif3j1, Mei4, Arhgef10l, Zfp248,
Sec24d, Cacna1g, Brd8, Frg1, Fancl, Mfge8, Slc68a1, Hmox2, Ndel1, Mpv17, Hgh1, Elovl1, Tesc, Stx6, Ranbp3, Gid8, Cep68, Apbb3, Hnrnpul2, Zcchc4, Ank, Slc38a3, Wdr38, Serpinb6b, Ahctf1,
Gal3st2, Ascc3, Rps12, Zmym5, Cpox, Gpr183, Tnfsf9, Rnf148, Nthl1, Epb41, Anks3, Gpr157, Slco4a1, Cacul1, Cyth3, Prkar1a, Zdhhc16, Med11, Gm10718, Hoxd12, Tnk1, Gbp4, Tnp1, Mtfr2, Grm2,
Pold1, Tmem8b, Ube2j2, Usp46, Pum3, Ggnbp2, Immt, Pthlh, Abcf1, Dcxr, Nes, Morc2a, Kdm6b, Pcif1, Gm10654, Cript, Cldn9, Pigyl, Copa, Nr4a1, Rhno1, Dkc1, Ptpa, Stard10, Atp5mc3,
Ro60, Surf1, Ly6m, Lurap1l, Gsto2, Pate2, Rasal2, Csnk2a2, Ermp1, Rnpepl1, Capzb, Naa38, Cask, Ecrg4, Naf1, Slc7a1, Neurog1, Cirsr, Sema6b, Hcfc1, Hspa12a, Atp8b2, Gsr, Zfp91, H2ac6,
Yeats4, Sucla2, Tpk1, Noazfp, Mrps14, Fkrp, Prrc2a, Slc18a1, Zscan22, Gtf2e2, Elf1, Nipal3, Isl1, Atrnl1, Lct, Elmo3, Hpdl, Tbc1d9, Atp6v1a, Ift54, Sars2, Sec22a, Agr2, Tmem266, Btg3,
Ackr4, Cfap46, Pradc1, Tia1, Glrx2, Nyap1, Setd1b, Nrbp1, Lrrc28, Cnot2, Slc10a7, Sh3bp2, Tor1aip2, Map2k2, Tet2, Dipk2a, Timm9, Wapl, Arl14, Gtf2i, 1700001K19Rik, Crebl2, Rsph10b, Cdc42bpg, Kifbp,
Arfrp1, Bcs1l, Gatb, Rnf220, Larp1, Krtap24-1, Slc35b3, Blzf1, Exosc10, Socs6, Oard1, Slc25a53, Racgap1, Clcc1, Magt1, Cers5, Mthfsd, Slc6a6, Fyn, Mogs, Tmem97, Esr2, Rplp2, Fbln1, Edc3,
Nme1, Zfp825, Cep192, Ndufv1, Lpar3, Cacfd1, Trir, Use1, Klk1, Ginm1, Rad51d, Pigw, Tgfb3, Foxp4, Get3, Pkd1l1, Scml4, Krt7, Csk, Mob1b, Icam2, Cfap53, Ghrl, Rapgefl1, Enpep,
Bloc1s6, Lrrc59, Rnf141, Cep170, Sdf2l1, Gm28041, Dnai1, Vcp, Ace, Xpc, Map1lc3a, Stag1, Sirt2, Plcb4, Eng, Lamc1, Cblc, Ppp3ca, Chrna4, Dzank1, E2f7, Ap1b1, Slc39a8, Tspan5, Tomm6,
Ckap5, Pah, Pdp2, Fam76a, Cnot12, Gm11175, Ltbr, Mtmr6, Ube2l3, Nabp1, Gm20721, Ilk, Pkn1, Gtf2b, Uri1, Maco1, Gins1, Lingo1, Lipc, Hacd1, Ccdc28b, Dctn4, Slc49a4, Tgfbr3, Rif1,
Rab26, Rpl13a, Miga1, Cyren, Mcts2, Hoxc11, Usp38, Pusl1, Ggps1, Nup160, Mthfd1, Anapc1, AA474408, Kif1b, Lsm10, Brcc3, Rras, Hcfc1r1, Tmem161b, Cbx5, Nt5e, Sos1, Nfxl1, Kif21b, 3300002I08Rik,
Zscan25, Smim14, Gss, Serpina5, A730049H05Rik, Gngt2, Mycbp2, Slc16a11, Mapre1, Mbnl3, Smc1a, Meiosin, Pitrm1, Foxa2, Ankrd24, Calcoco1, Pip4p1, Kif6, Ptpru, Adk, Maml3, Hnrnpd, Gm43738, Slc4a1ap, Rab22a,
Krr1, Msmo1, Cutal, Prkag3, Atox1, Rcc1, Lrrc39, Itpa, Eml6, Mgme1, Etv1, Mfsd6l, Sik3, S100a11, Htra2, Map2k1, Chd7, Rbbp8, Txn1, Prr14l, Lgals2, Ebp, Dis3, Trmt1l, Myadm,
Sos2, Gimap9, Mrpl17, Ammecr1l, Tamalin, Tmem40, Plk3, Zmym2, Pou2af3, Ldb2, Dxo, Spaca6, Prxl2a, Smcr8, Prpf19, Zfhx4, Mif4gd, Nup54, Rccd1, Rpain, Spart, Trmt2a, Tsnaxip1, Hk3, Ndufv3,
Spindoc, F10, Noc3l, Nup188, Spink10, Srfbp1, Hsd17b12, Rps6kb1, Slc4a2, Mrps11, Wipf1, Snupn, Slc18b1, Faf2, Dclre1b, Lrch3, Timm13, Tigd3, Rps23rg1, Ttpa, Med7, Stn1, Pde1b, Gm20441, Plcxd2,
Zfp110, Fntb, Slc4a3, Lctl, Acad8, Dnajc19, Gpn2, Gimap8, Pdzd2, Zfp157, U2af1l4, Gemin4, Uvrag, Tph1, Atp11c, Mapk4, Pdk3, Dglucy, Supt7l, Prss39, Rbm7, Shfl, Tmem101, Nfyb, Ccar2,
Rdh16f2, Myl12b, Lyst, Dnah6, Slc7a15, Idh1, Slc75a1, Selp, Rundc1, Tmprss15, Senp7, Rhpn1, Nsmaf, Qrfpr, Enc1, Ggt1, Macir, Rbpms, Pygo2, Zfp369, Pkmyt1, Ccdc59, Donson, Elp2, Trpm7,
Zfp865, Bub1b, Ccnd2, 4930524J08Rik, Cant1, Lbh, Stx18, Dnm2, Rer1, Pja1, Pdlim3, Zbtb21, Ereg, Erln, Unkl, Lrp8, Tacc2, Zkscan8, Ssr1, Ss18l1, Thoc1, Zfp709, Slc1a1, Actr2, Prkcsh,
Gm527, Ggn, Plekho2, Fkbp7, Fbxo44, Lmo4, Bdnf, Smim30, Zmat4, Rfc2, Plekha3, Strbp, Fancc, Pld2, Xpnpep3, Ercc3, Dzip3, Clk2, Ccl9, Cdkn2aip, Ddx21, Zfp111, Dnajc24, Tent4a, Rabl6,
Arf5, Abr, Galnt17, Sorcs2, Ccdc192, Krt19, Kifc5b, Atad2b, Fbxo48, Bnip3, Stag3, Tmem236, Aup1, Commd9, 4930404H24Rik, Dnajc18, Rragc, Map4k3, Slc5a12, Ube2d1, Capn2, Atp5me, Tbcel, Ifnlr1, Trip13,
Fam98c, Brd9, Cds2, Hsd17b7, Mlf1, Zdhhc6, Usp53, Fam168b, Dnaaf10, Nrn1, Bcas3, E030030I06Rik, Pias4, Tubgcp3, Pagr1a, Cfl2, Gnai3, Cdkn1a, Map4k1, Cyp27a1, Heatr6, Hibadh, Htr6, Slc35d3, Evi5l,
Mtrf1l, Mbnl2, Hsd17b4, Dync1h1, Ctnna1, Gas2, Sla, Impact, Ing3, Fabp5, Tead3, Utp4, Rpl27a, Vps25, Krt33a, Zfp459, Pink1, Tspan3, Rpusd1, Mapt, Tube1, Ptgs1, Atoh1, Lin7b, Usp49,
Vcl, Six4, Zfp729a, Marveld3, Naga, Cgn, Ddx23, Zmat5, Cep78, Aph1b, Cox16, Atp4a, Mdh1, Prss27, Ptov1, Brap, Igsf23, Dusp4, Ell, Rras2, Spin2c, Frmd8, H2-Eb2, Cdk11b, Sult1c2,
Nadk, Virma, Tmem177, Zscan29, Pkn3, Echdc3, Stx11, Drap1, Csnk1d, Mgst1, Cyp2d26, Gns, Zmiz1, Hacd3, Dcp1b, Sdhaf4, Dnase1, Kbtbd7, Adam3, Pla2g5, Cnpy2, Sh2b3, Ddx55, Trim24, Amz2,
Kyat1, Ctnnd1, Kcnj8, H2-T25, Lipg, Fbxl14, Rbks, Ubald1, Aprt, Elovl2, Pik3ip1, Lmf2, Stx3, Igkv6-25, Cyp3a59, Ttc39c, Clic5, Tcaf2, Slc15a1, Bace1, Pex26, Rab11fip5, Rgl1, Tsc1, Rpl6,
Evl, Nr4a2, Plekhg5, Asrgl1, Zfp558, Pgs1, Etfb, Pdhb, Mief2, Nek8, Rgn, Lipe, Rab17, St3gal5, Gkn3, Pnpo, Ppp2r5d, Cab39, Zwilch, Kctd18, Ism1, Elavl1, Ola1, Tle4, Slamf6,
Ssbp1, Galk2, Msn, Zbtb46, Umad1, Mdc1, Zfp598, Ripply1, Golph3, Pjvk, Fam50a, Stx8, Apip, Psors1c2, Blvrb, Desi1, Ppp1r7, Chd1, Vbp1, Fbp2, Mapk6, Zfp628, Tmem141, Chchd4, Selenoi,
Map3k12, Akirin1, Eif4e, Riiad1, Hnrnpc, Dalrd3, Fzd1, Rap1gap2, Slc35c1, Hnrnpa3, Tmed2, Psmc1, Rhot2, Mageb3, Zfp326, Gcnt2, 6820408C15Rik, Slc19a1, Atrn, Rabif, Nphp1, Pfkfb1, Setd2, Ripply3, Zbtb24
